sensory ataxic neuropathy, dysarthria, and ophthalmoparesis
Rattus norvegicus, Alliance of Genome Resources disease annotations

A mitochondrial metabolism disease characterized by mitochondrial dysfunction resulting in adult onset of sensory ataxic neuropathy, dysarthria, and progressive external ophthalmoparesis that has material basis in homozygous or compound heterozygous mutation in POLG on 15q26.1.

Identifier: DOID:0111276
Synonyms: ataxia neuropathy spectrum; ATAXIA NEUROPATHY SPECTRUM DISORDERS; autosomal recessive sensory ataxic neuropathy with mitochondrial DNA deletions; EPM5; MIRAS; mitochondrial recessive ataxia syndrome
Parent terms: is a autosomal recessive disease; is a motor peripheral neuropathy; is a ophthalmoplegia; is a mitochondrial metabolism disease; is a progressive myoclonus epilepsy; is a Dysarthria
Evidence codes: IEA electronic annotation

Associated genes (1):
- Polg (DNA polymerase gamma, catalytic subunit): implicated via orthology, IEA based on POLG (Hsa)
